Relations of Homo sapiens MAB21L2 in MSigDB transcription factor motif sets, through Pathway Commons

MAB21L2 has its expression controlled by CEBPD; CUX1; FOXA1; FOXJ1; FOXO4; HAND1; HNF1A; HNF4A; IL10; IRF1; MEF2A; MEIS1; MSX1; NF1; ONECUT1; PAX4; PAX8; PITX2; POU2F1; TEF; TGIF1; VSX1.